# regulatory ncRNA 3'-end processing

Organism: Saccharomyces cerevisiae S288C
Source: Gene Ontology annotations
Aspect: biological process
Evidence codes: IMP mutant phenotype

Any process involved in forming the mature 3' end of a regulatory non-coding RNA molecule.

Genes annotated directly (2):
- DIS3 (exosome catalytic subunit DIS3): involved in, IMP PMID:11352936
- REX3 (RNA exonuclease): involved in, IMP PMID:10716935

Identifier: GO:0043628
Parent terms: is a RNA 3'-end processing; is a regulatory ncRNA processing
